CREBL2 (cAMP responsive element binding protein like 2)
Homo sapiens, ChEA3 tissue library, breast

Content: genes co-expressed with the factor in samples of this tissue

Co-expressed genes (300):
SELENOP GPR34 CTSO PJA2 TXNIP RNASE4 ECM2 ZNF25 EPS15 CYBRD1 SERINC1 SPARCL1 CD302 GASK1B DCN PLSCR4 KCTD12 GIMAP6 SMOC2 RGL1 LUM ARL5A FBXL3 EID1 FBXL5
OMD ARB2A DUSP16 RHOQ STAM2 ZNF436 ADRA2A SSPN PDGFD ZCCHC24 CSF1R HLA-DRA DPT TK2 F8 ANK2 TGFBR3 SERPINF1 MS4A4A OSBPL8 TIMP3 HLA-DPA1 ZNF24 MARCHF7 CD36
COL14A1 KDR LIFR EIF4E3 SNRK C1S GIMAP8 FMO2 RNF146 MXI1 GSN CDKN1B C1orf21 PDGFRL ATF2 IL6ST KLF9 MFAP4 ARRDC3 LDB2 FILIP1L PHF10 LAMA2 ADGRL4 NCOA1
BICRAL BMI1 TCEAL1 RHOU ADAMTS5 SERPING1 APPL1 SFRP4 SF3B1 AFTPH TRAK2 ERAP1 CPED1 OGN CXCL12 IGF1 PHF3 RP11-903H12.5 ANGPTL2 FPR3 MRC1 RP5-1052I5.2 ITGA1 KCNJ8 CTSK
APH1B CGGBP1 MAGEH1 TEK SORBS1 LAMTOR3 SASH1 ARFIP1 SPTBN1 CCDC80 PMP22 PDK4 SVEP1 LYVE1 CFD SP3 PECAM1 PTPRB IGBP1 PLPP1 LHFPL6 WDR48 UBE2J1 PLXNC1 DOCK11
RAI2 SNX10 A2M C1QB CHL1 TCN2 RBL2 P2RY14 SH3GLB1 PLPP3 GNG2 PTEN TNS1 PDZRN3 IL13RA1 TBC1D9 SLCO2B1 CD93 CD34 PEX19 APOLD1 PIK3R1 SLIT3 RASSF3 ARHGAP12
CMKLR1 LPL KIAA0232 HNMT TEF HIPK3 ARHGEF6 ADH1B FCHO2 CADPS2 ADD1 SESN1 RNASE1 FCGR3A HBP1 SNX1 MRFAP1L1 GPX3 DRAM2 COL3A1 EBF1 CREB1 PPM1A GABPA ZNF322
CLEC10A EPB41L2 C1R GINM1 VCAM1 AQP1 APPL2 ACSS3 FIBIN CLEC14A FOLR2 FAM8A1 GNAQ PODN PRKAR1A RAB8B ARMCX1 SEMA3G PLCL2 ASAH1 ITIH5 CLIC2 SH3D19 RCAN2 HLA-DRB1
SCARA5 CDH5 ECSCR ANGPTL1 LMBRD1 DYNLT3 LMOD1 GPAM CDC42 SPRED1 TMEM230 HNRNPH2 MARCKS ACVR1C PCMTD2 ETAA1 DLC1 TNN ZNF189 SMARCA2 LAMA4 THBS4 RGS1 EPC2 SEPTIN2
FGFR1OP2 ARLN LPAR6 BNIP3L SPRY1 ZBTB4 RNF11 VWF FZD4 ZMYND11 IGSF10 PLAAT5 CLEC3B IDS DENND4C JAK2 STK17B PSD3 CCNG2 EMCN CIDEC LY96 MEF2C GPD1 ASPN
C1QC ERLEC1 LONRF1 ISM1 TACC1 TASOR ZEB1 ISLR FUCA1 JCHAIN AOC3 AP1AR JCAD MBNL2 ADIPOQ BLTP1 VEGFD WDFY1 CEP120 PGGT1B RPS3A RAMP2 ABCA1 SCP2 CBX7
CST3 ARMCX3 RPS4X MTMR10 TMEM37 CPEB2 TFEC ZNF148 LRP1 UFSP2 ZNF512 APBB2 PARM1 SH3BGRL OLFML1 TENT2 CMTM6 FCGRT DPYSL3 PER3 LRIG1 MOB1A TNFSF12 EDNRB SESTD1
